# mitotic spindle assembly checkpoint MAD1-MAD2 complex

Organism: Sus scrofa
Source: Gene Ontology annotations
Aspect: cellular component
Evidence codes: IEA electronic annotation

A protein complex involved in the assembly of the mitotic checkpoint complex that in turn inhibits the anaphase promoting complex/cyclosome (APC/C). The MAD1 dimer recruits the open form of MAD2 (O-MAD2) turning it into the closed form (C-MAD2) upon binding. C-MAD2 inhibits CDC20, a member of the APC/C, upon release from the MAD1-MAD2 complex.

Genes annotated directly (2):
- MAD1L1 (mitotic arrest deficient 1 like 1): part of, IEA
- MAD2L1 (mitotic arrest deficient 2 like 1): part of, IEA

Identifier: GO:1990728
Synonyms: MAD1-MAD2 complex
Parent terms: is a protein-containing complex; part of cytoplasm
